# hexose transmembrane transporter activity

Organism: Rattus norvegicus
Source: Gene Ontology annotations
Aspect: molecular function
Evidence codes: IEA electronic annotation; ISO sequence orthology; ISS sequence or structural similarity

Enables the transfer of a hexose sugar, a monosaccharide with 6 carbon atoms, from one side of a membrane to the other.

Genes annotated directly (3):
- Slc5a10 (solute carrier family 5 member 10): enables, IEA
- Slc5a9 (solute carrier family 5 member 9): enables, IEA
- Slc45a1 (solute carrier family 45, member 1): enables, ISS; ISO

Further genes annotated to more specific terms (17):
Slc2a4, Slc5a3, Slc5a1, Slc5a4, Slc2a5, Slc45a2, Slc2a8, Slc2a3, Slc2a10, Slc2a9, Slc5a4b, Slc2a2, Naglt1, Slc2a7, Slc2a1, Slc5a2, Slc5a11

Identifier: GO:0015149
Parent terms: is a monosaccharide transmembrane transporter activity
Child terms with annotated genes: fructose transmembrane transporter activity (6); galactose transmembrane transporter activity (4); hexose uniporter activity (1); hexose:proton symporter activity (2); fucose transmembrane transporter activity (2); mannose transmembrane transporter activity (1); D-glucose transmembrane transporter activity (18)
